GO term: contractile ring
Species: Caenorhabditis elegans
Database: Gene Ontology annotations
Description: A cytoskeletal structure composed of filamentous protein that forms beneath the membrane of many cells or organelles, in the plane of cell or organelle division. Ring contraction is associated with centripetal growth of the membrane that divides the cytoplasm of the two daughter cells or organelles.
Identifier: GO:0070938
Parent terms: is a cellular anatomical structure
Child terms with annotated genes: actomyosin contractile ring (5)
Aspect: cellular component
Evidence codes: IBA biological aspect of ancestor; IDA direct assay

Genes annotated directly (2):
- nmad-1 (DNA N6-methyl adenine demethylase): is active in, IBA
- nmy-2 (Myosin-11): located in, IDA (existence overlaps asymmetric neuroblast division) PMID:20929735

Further genes annotated to more specific terms (5):
rtkn-1, ani-3, cyk-1, ani-1, ani-2
